Organism: Oryza sativa
Source: Plant Cell Marker DataBase
Tissue: root

Markers, experimental evidence (1):
- LOC4337453 (casparian strip membrane protein 1-like): PMID 31484684

Cell type: root elongation zone, root
Plant Ontology: PO:0025181
